microRNA set: ACGGUGA
Species: Homo sapiens
Database: miEAA, miRBase Seed family mature

microRNAs (1):
hsa-miR-433-5p
